Organism: Drosophila melanogaster
Source: Alliance of Genome Resources disease annotations
Evidence codes: IEA electronic annotation

Associated genes (1):
- mRpS7 (mitochondrial ribosomal protein S7): implicated via orthology, IEA based on MRPS7 (Hsa)

Disease: combined oxidative phosphorylation deficiency 34
A combined oxidative phosphorylation deficiency typically characterized by congenital sensorineural deafness, increased serum lactate, and hepatic and renal dysfunction that has material basis in homozygous or compound heterozygous mutation in the MRPS7 gene on chromosome 17q25.1.
Identifier: DOID:0111497
Synonyms: COXPD34; MRPS7-related condition; syndromic sensorineural deafness due to combined oxidative phosphorylation defect; syndromic sensorineural deafness due to COXPD; syndromic sensorineural hearing loss due to COXPD
Parent terms: is a autosomal recessive disease; is a combined oxidative phosphorylation deficiency
